# decreased synaptic glutamate release

Organism: Mus musculus (genes given as human orthologs)
Source: Harmonizome dataset MPO Gene-Phenotype Associations
Set type: phenotype
Association: gene-phenotype associations from phenotyping studies of knockout mice
Measurement: association by various assays depending on phenotype

reduced secretion across synapses of the major excitatory neurotransmitter of the central nervous system (CNS), which acts through both ligand gated ion channels (ionotropic receptors) and G protein-coupled (metabotropic) receptors (Mammalian Phenotype Ontology, MP_0004495)

Genes (8):
SLC17A8, ADGRL1, NRXN1, SSTR1, NOS1, SNAP25, MAPK8IP2, GDI1

Link: http://www.informatics.jax.org/searches/Phat.cgi?id=MP:0004495
